Structure: muscle cell of abdominal 1 lateral transverse muscle 2
Species: Drosophila melanogaster
Database: Alliance of Genome Resources curated wild-type expression
Description: Any muscle cell (FBbt:00005074) that is part of some abdominal 1 lateral transverse muscle 2 (FBbt:00058496).
Identifier: FBbt:00000676
Synonyms: A1 LT2 cell
Parent terms: is a muscle cell of A1-7 lateral transverse muscle 2; is a abdominal 1 lateral transverse muscle cell; part of abdominal 1 lateral transverse muscle 2

Genes expressed here (3):
- ap (apterous): (embryonic stage, in situ reporter) PMID:1524829
- Con (Connectin): (embryonic stage, transcript expression) PMID:1505024; (embryonic stage, protein expression) PMID:1505024
- htl (heartless): (embryonic stage 13, RNA in situ) PMID:8330538
